# arc post D

Organism: Caenorhabditis elegans
Source: WormBase anatomy annotations

Embryonic cell of pedigree ABaraaappaa, interface between pharynx and hypodermis, form anterior part of the buccal cavity.

Genes expressed here (1):
- pha-4 (Defective pharyngeal development protein 4): WBPaper00057339

Identifier: WBbt:0004565
Synonyms: ABaraaappaa
Parent terms: is a posterior arcade cell; is a embryonic cell
